GO term: phosphatase activity
Species: Caenorhabditis elegans
Database: Gene Ontology annotations
Description: Catalysis of the hydrolysis of a phosphoric monoester, releasing a phosphate.
Identifier: GO:0016791
Synonyms: phosphoric monoester hydrolase activity
Parent terms: is a phosphoric ester hydrolase activity
Child terms with annotated genes: acid phosphatase activity (23); polynucleotide 5'-phosphatase activity (12); phosphoprotein phosphatase activity (175); nucleotidase activity (7); phosphatidylglycerophosphatase activity (1); phosphoglycolate phosphatase activity (2); carbohydrate phosphatase activity (5); L-phosphoserine phosphatase activity (1); lipid phosphatase activity (6); acireductone synthase activity (1); inositol phosphate phosphatase activity (10); phosphatidylinositol phosphate phosphatase activity (14); fructose-1-phosphatase activity (1); RNA 2',3'-cyclic phosphatase activity (1)
Aspect: molecular function
Evidence codes: IBA biological aspect of ancestor; IDA direct assay; IEA electronic annotation; IMP mutant phenotype

Genes annotated directly (4):
- cdc-14 (Tyrosine-protein phosphatase cdc-14): enables, IDA PMID:12213836
- dep-1 (Receptor-type tyrosine-protein phosphatase dep-1): enables, IMP (has input pat-3) PMID:28135265
- scpl-1 (CTD small phosphatase-like protein 1): enables, IDA PMID:18337465; IEA
- T07F12.1 (Steroid-phosphate phosphatase): enables, IDA PMID:17348005

Genes annotated directly: enables, IEA (14):
C24F3.2, cnep-1, daf-18, F02E9.7, figo-1, inpp-1, inpp-5K, ipp-5, K02D10.1, ocrl-1, sac-2, sacm-1L, scpl-3, unc-26

Genes annotated directly: enables, IBA (28):
- pho-10 (Putative acid phosphatase 10)
- pho-11 (Putative acid phosphatase 11)
- pho-1 (Intestinal acid phosphatase)
- acp-3 (ACid Phosphatase family)
- ptp-8 (TYR_PHOSPHATASE_2 domain-containing protein)
- acp-4 (ACid Phosphatase family)
- pho-14 (Histidine acid phosphatase)
- pho-9 (intestinal acid PHOsphatase)
- pho-12 (Lysosomal acid phosphatase)
- C27A2.12 (Histidine acid phosphatase)
- pnk-1 (Pantothenate kinase;pantothenate kinase)
- ZK484.6 (Phosphoglycerate mutase family protein)
- acp-7 (ACid Phosphatase family)
- Y18H1A.4 (Histidine phosphatase family protein)
- acp-1 (Putative acid phosphatase 1)
- pho-5 (Putative acid phosphatase 5)
- acp-6 (Histidine phosphatase family protein)
- acp-5 (ACid Phosphatase family)
- pho-8 (intestinal acid PHOsphatase)
- pho-6 (Lysosomal acid phosphatase)
- F31D4.2 (Sugar phosphate phosphatase)
- pho-4 (intestinal acid PHOsphatase)
- ZK809.9 (2-phosphoxylose phosphatase 1)
- pho-7 (Lysosomal acid phosphatase)
- acp-2 (ACid Phosphatase family)
- F26C11.1 (Putative acid phosphatase F26C11.1)
- ZK792.1 (Acid phosphatase-like protein 2)
- pho-13 (intestinal acid PHOsphatase)

Genes annotated directly: enables, IEA; IBA (6):
- C45E5.1 (Glycerol-3-phosphate phosphatase)
- K08B12.3 (Haloacid dehalogenase-like hydrolase domain-containing protein 2)
- lhpp-1 (Phospholysine phosphohistidine inorganic pyrophosphate phosphatase)
- pgph-1 (Phosphoglycolate phosphatase)
- pgph-2 (Phosphoglycolate phosphatase)
- pgph-3 (Phosphoglycolate phosphatase)

Further genes annotated to more specific terms (214):
angl-1, B0207.1, B0280.11, bpnt-1, bus-6, C01B10.3, C02B10.6, C04F12.8, C06A1.3, C07E3.4, C08B6.14, C09H5.7, C15H7.3, C16A3.2, C17H12.3, C17H12.5, C18E9.7, C23G10.1, C24H11.1, C24H11.2, C25A6.1, C27B7.6, C33F10.8, C33H5.16, C34D4.2,
C37H5.14, C43E11.5, C46A5.1, C47A4.3, C48B6.4, C50F2.5, C55B7.3, cdc-25.1, cdc-25.2, cdc-25.3, cdc-25.4, cel-1, clr-1, dom-3, egg-3, egg-4, egg-5, eol-1, eya-1, F07H5.10, F10G8.1, F13D11.3, F20D6.6, F20H11.4, F21A3.11,
F22D6.9, F23B12.1, F25B3.4, F25B5.3, F25H5.7, F26A3.4, F26B1.5, F28C6.8, F33G12.6, F35C11.2, F36H1.3, F36H12.10, F38H4.4, F40E3.5, F40G12.10, F42C5.5, F42G8.8, F44B9.9, F45E1.4, F45F2.9, F47B3.1, F47B3.2, F47B3.6, F47B3.7, F49E11.7,
F52H3.6, F54F12.1, F55F8.7, F57H12.5, F58G1.3, F58H1.3, fcp-1, fem-2, gob-1, gpap-1, gsp-1, gsp-2, gsp-3, gsp-4, H25K10.1, hpo-7, ida-1, ilkp-1, inpp-4B, K07F5.6, K07F5.8, K09F6.3, let-92, lip-1, lpin-1,
M01A12.4, M01G12.14, M01G12.7, M01G12.9, M04G7.2, M05B5.1, M05D6.3, moa-1, mtm-1, mtm-3, mtm-6, nanp-1, ntfc-1, oga-1, ogt-1, papl-1, pas-7, pdp-1, pef-1, pfkb-1.1, pfkb-1.2, pgam-5, phip-1, phlp-2, pipp-4P,
pir-2, plpp-1.1, plpp-1.2, plpp-1.3, plpr-1, pph-1, pph-2, pph-4.1, pph-4.2, pph-5, pph-6, pph-7, ppm-1.A, ppm-1.D, ppm-1.G, ppm-1.H, ppm-2, ptp-1, ptp-10, ptp-2, ptp-3, ptp-4A2, ptp-5.1, ptp-5.2, ptp-5.3,
ptpn-22, ptrg-1, R08A2.2, R08C7.8, R10F2.6, R13A5.11, R155.3, rpap-2, spe-54, spe-57, ssup-72, T04F3.3, T13C5.6, T13H5.1, T16G12.7, T22C1.8, T25B9.2, T27A3.5, T28F4.3, tap-1, tax-6, tns-1, tps-1, tps-2, ttx-7,
vhp-1, VW02B12L.2, W01B6.6, W03D8.2, W03F11.4, W04A8.1, W09D10.4, W09H1.1, Y105C5B.15, Y105C5B.3, Y10G11A.1, Y113G7C.1, Y116A8C.37, Y22D7AR.7, Y39A3A.4, Y39B6A.30, Y40H4A.2, Y47H10A.3, Y47H10A.4, Y47H10A.5, Y48G1C.5, Y48G9A.9, Y54F10BM.13, Y54F10BM.3, Y62E10A.13,
Y62F5A.10, Y69A2AR.19, Y69E1A.4, Y71G12B.30, Y71G12B.31, Y80D3A.8, Y94H6A.7, ZC477.2, ZK354.8, ZK354.9, ZK484.7, ZK616.65, ZK809.1, ZK938.1
